Organism: Homo sapiens
Source: Enrichr library Elsevier Pathway Collection
Set type: genes taking part in a curated pathway
Resource: http://www.transgene.ru/disease-pathways/

Genes (39):
MAP2K2, PRKCQ, MAP2K1, ZAP70, ITPR1, CD4, IL2, FOS, MAPK14, GRB2, FCER1G, JUN, MAPK9, MAPK3, NFKBIA, SOS1, IFNG, PLCG1, RAF1, CD3D, IL5, IL4, CD247, TRB, MALT1,
BCL10, TRA, FYN, LCK, CD3G, MAPK1, LAT, CARD11, MAP2K7, PTPRC, TRAF6, MAP3K7, PTPN22, CD3E

Gene set: PTPN22 Role in Rheumatoid Arthritis
